Organism: Homo sapiens
Source: ChEA3 tissue library, all tissues
Content: genes co-expressed with the factor in samples of this tissue

Co-expressed genes (300):
HOXC8, KCNK6, RP13-492C18.2, HOXC6, ANKRD20A11P, EMC3-AS1, HOXC4, FTO, GOLGB1, TBC1D8B, NEDD4, CHCHD10, MIPOL1, ESR1, TMEM45A, RP11-47I22.4, TRIM33, USP8, RPL27, PNN, MRPS12, ANKRD20A5P, MED18, GOLGA4, CCDC170,
HMX1, TBX1, SFT2D2, RP11-166B14.1, SLC35E3, SPPL2A, SLC22A5, SAMD11, AP000769.1, NAA10, NKX2-8, HMGB1P5, BRIP1, YIPF4, DDX54, CFAP54, RMND5B, TRIP6, LRRC61, CCHCR1, DCXR, HOXC10, ASTN2, BLOC1S6, RPAP2,
POLR2J3, PCSK7, UTP11, MEA1, ME2, CYSLTR1, HOXC11, DNPH1, HOXC5, ZBTB7A, ANKRD18A, TOP1, CEP290, NKX2-5, PRMT7, AC026348.1, TTC28, JMJD8, PSENEN, SPOUT1, RPL7L1, MRPS16, SPINK9, EPN1, HSPBP1,
NDUFV3, BRCA2, SCAND2P, NCLN, IRX3, FBXO22, LTBR, SRM, ISL2, ECI1, NENF, GATD1, CDKN2A, ELP5, C15orf40, TIMM50, TAF10, REXO4, THAP7, TRAPPC5, DGKH, DUXAP9, P2RY11, RPS6KA5, STRA13,
PACRGL, PHLDA3, GYS1, ADRA2C, SLC25A10, CDT1, PNPT1, IRX6, RAD9A, NBPF9, AC240274.1, SCYL3, GPATCH4, DPH2, HOXD11, CLIP1, NDUFAF8, PRPF38B, POLR1G, SLC33A2, PEX26, TP53, MBD3, COMTD1, MAVS,
SLC2A11, CLPP, UFSP1, SNF8, TMEM192, TSLIG3C, RRP1, TMEM223, FDX2, TMEM132E, ZNF26, KPNA5, ADCK2, SLC25A1, SENP3, YIPF2, METTL2B, CCDC106, CDC34, ZKSCAN3, PLP2, ZMYND19, TBX2, TMOD3, PRPF19,
C19orf47, NAXE, MORC4, TMEM250, UQCC3, NDUFS6, LRP3, ANKLE2, RAD50, LSMEM2, RPRML, GATD3, PNMA6A, MRTO4, TMEM161A, SYAP1, ZNF556, PROSER2, ZNF703, ENOSF1, BRI3BP, POLD2, SRRM1, LBX1, MPV17L,
PTMS, EBPL, GADD45GIP1, HOXB6, EME1, AKT1S1, UBE2S, OPA3, MYO5C, ZBTB8B, MXD3, CHPT1, TYSND1, HOXD13, MMACHC, NOP14, GEMIN6, PARD6B, AC007192.4, HOXA11, RPL22, WDR18, SYDE1, ABCF1, SIX1,
WDPCP, NFKBIB, CENPW, EIF5AL1, AURKAIP1, TEDC1, DDX51, TRIP11, NME2, ZNF580, TLCD2, NUDT22, CLN3, SHOX, RPS26, FOXC1, CHST12, EDF1, PRR7, ISYNA1, SLC25A48, BDP1, LRRC58, FAM241A, CISD3,
TMEM253, HMG20B, NANOGNBP3, RPL18A, RP11-331G2.6, ST6GALNAC4, PLXNA3, LPAR4, RNF115, HOXD4, METTL21A, ANKRD12, RP11-631M6.2, RNF187, ANKRD19P, ESX1, RP11-512F24.1, RP11-1264N5.1, RAC3, ATAD2, GNB1L, MLST8, ALDH16A1, RPLP0P2, PSMD8,
UBXN2A, RP11-178C3.6, PABPC4, PCNT, CDK16, NPM3, HOXC13, RBM25, PITX1, EBNA1BP2, ZNF784, CLSPN, GFER, LRFN1, NKX3-2, IRX5, GABPB2, MAPKAPK5, DNAAF3, POLR2L, TLX3, CTDNEP1, DDX27, SRGAP1, SMO,
LMOD3, MYPOP, IRAK1, THOP1, H2AX, INO80E, PWP2, FAM89A, MKI67, UBL4A, AC004953.1, TMEM150C, MNX1, AGO3, ZNF219, DDRGK1, TIMM13, EMP2, MRPL12, CLN6, KRT18P55, HSD17B10, HOXB9, LY6K, GALK1

Transcription factor: HOXC9 (homeobox C9)
